Organism: Homo sapiens
Source: Harmonizome dataset Pathway Commons Protein-Protein Interactions
Set type: interacting protein
Association: protein-protein associations from low-throughput or high-throughput protein-protein interaction data
Measurement: association by data aggregation

Genes (91):
ACIN1, AHCYL1, AHCYL2, AP3M1, ARHGEF10, ARK2N, ARRB1, ARRB2, BCR, C11orf58, CAND1, CRTAP, CSNK2A1, CSNK2A2, CSNK2B, CTNND1, CUL3, CUL4B, DKC1, DMWD, EIF3A, EIF3H, FBL, GARS1, GNL3,
GORASP2, GPN1, GPN3, GTF2A1, IWS1, KDM4A, KLF10, ME1, MYBBP1A, MYCBP2, NAF1, NELFE, NHP2, NOP10, NOP2, NOP56, NOP58, NPM1, NRF1, NUDC, P3H1, PABIR2, PELP1, PES1, PHLPP1,
PHLPP2, POLR2G, POLR2I, PPIB, PPP1R9A, PPP1R9B, PSME3, RAD51AP1, RNF2, RPL30, RPS7, SENP3, SET, SHQ1, SIRT7, SNU13, SNX5, STK11, SUMO1, SUMO2, SUPT6H, TARBP1, TCOF1, TP53, TRMT11,
TSNAX, UBC, UBR5, UGDH, USP1, USP12, WDR12, WDR18, WDR20, WDR48, WDR70, WRN, YLPM1, ZBTB2, ZBTB33, ZNF639

Gene list: BOP1
block of proliferation 1.  (NCBI Entrez Gene Database, 23246)
Link: http://www.ncbi.nlm.nih.gov/gene/23246
